Transcription factor: CSRNP2 (cysteine and serine rich nuclear protein 2)
Species: Homo sapiens
Database: ChEA3 tissue library, brain
Content: genes co-expressed with the factor in samples of this tissue

Co-expressed genes (300):
NCAM1, SEPTIN3, CAMSAP3, INA, KIF21B, NSG2, CELF3, MAPT, PIP4K2B, L1CAM, CELSR3, KIF3C, GNB1, EIF4G2, SREBF2, CDK5R1, GNG2, DPYSL3, CLASP2, SYT4, RTN4, DCTN1, KIF5C, CEP170, GDI1,
SPTAN1, RAI1, SH3BP5, RTN1, IGLON5, ATP9A, APC2, CELF5, TUBB2A, ATCAY, GPRIN1, SYT13, DDX17, PTPRS, AP2B1, TTLL8, MADD, RP3-403A15.5, RUSF1, CTIF, LHFPL4, GTF2IP4, RAB6A, KIF1A, MATCAP1,
RUSC2, RBFOX2, UBA1, HECTD4, ABCA3, CLIP2, MARCHF4, RPSAP23, ARHGAP33, PLD3, PRRC2A, MAST1, SEPHS2P1, STMN2, GRIK5, CYFIP2, NYAP1, SCN3A, FAM168A, TMEM35A, PRRC2B, STRN4, FAM131B, TNPO2, NDFIP1,
YWHAG, KIDINS220, MTCL2, RIMS4, PARP6, CRMP1, PACS1, GNAS, PLPPR2, ACTL6B, NSG1, USP20, GNAI2P2, MEGF8, ASTN1, NMNAT2, ADGRL1, MAP6, PACS2, FEM1B, SPTBN2, KLC1, NLGN2, NECAP1, ZSWIM8,
SERINC1, NR2C2, ADD1, YWHAQ, SV2A, SCN3B, TLCD3B, LMTK3, BMPR2, GPR45, RAB15, EIF4A2, GGT7, RAPGEFL1, TRIO, G3BP2, DYNC1H1, ATP2A2, PNMA1, CARMIL3, TUBB3, ATP1A3, KIF1B, LDB1, HDAC5,
CACNB1, KRT18P34, ENO2, DCLK1, CHD3, ADAMTS10, DUSP4, SGSM2, MPRIP, PPP2R2B, TMEM132A, GABBR1, TESK1, ISLR2, SLC35E2B, GRIN3A, BASP1, SEZ6L, EXOC7, SHC2, CEP170B, ATP13A2, SCRN1, NRXN2, PDZD4,
DNER, UNC13A, SAMD14, MAPK8, SYT11, RGMB, ATP2C1, RALGPS1, CLSTN3, SYNGAP1, DTX1, BRSK1, RAB6B, CLCN4, APBA1, RP11-339F13.2, CELA1, GBF1, TBC1D9, ACAP3, DNAJC6, TUBB8P1, OPTN, CDS2, TAOK2,
PPFIA3, ATN1, POLR2A, AGAP1, CALCOCO1, SEZ6L2, GNAO1, CBFA2T3, SGIP1, SMPD3, EFNA2, DUSP8, TSSK5P, RTN3, NEURL4, PODXL2, UBR4, EVI5L, NAP1L3, PCDH1, TANC2, ATP6V0A1, EVL, RPS6KL1, CTNND2,
RTL6, BCR, GPSM1, APP, ADGRB2, MYT1, RUFY3, PRKAR1A, USP11, LENG8, MGRN1, PPP2R5B, SFXN3, MGAT5, JPH4, UBE2H, CORO2B, PITPNM1, ARHGAP35, CELSR2, ARHGEF2, DLG4, ZCCHC12, ARHGEF7, PCDH10,
REEP1, DNAJC5, TTBK1, RP4-609E1.2, MACF1, ZMIZ1, RNF103, TRIM3, MAPK8IP3, GSK3B, MAST2, SARAF, LSAMP, ELFN2, PJA2, LY6G6F, AP3B2, C14orf132, USP5, LANCL1, AP2M1, APBB1, HK1, RIMS3, EPB41L1,
SCAF1, KMT2D, ATP6V1C1, GRIPAP1, CDC42BPB, MAP4, SCARB2, DYNC1LI2, MLLT6, DIRAS1, ANAPC2, CACNA2D1, IGSF3, FRY, PLXNA4, PSD2, PLXNA1, MEGF11, SEPTIN5, AL034550.1, TTC3, CAMSAP2, CACNA1B, SCAMP5, LRP1,
SVOP, DCHS1, TIMP2, PTPN5, SEMA6C, ENC1, PRR12, CIC, UCHL1, LONRF2, SNAP91, CASTOR3P, TMEM151B, GRIN2D, ARHGEF9, MAPK8IP1, CLSTN1, BTBD1, ATXN7L3, INPP4A, TRIM2, WDR47, RUNDC3B, ABHD2, NUMA1
